Organism: Homo sapiens
Source: Enrichr library Rummagene signatures
Set type: gene sets mined from supplementary tables of open-access papers
Resource: https://rummagene.com/

Labelled down (702):
A4GALT, ABCA2, ABCB10, ABHD10, ABHD12B, ABLIM1, ACSL5, ACVR1, ACY3, ADAM15, ADGRG1, ADGRL2, AEBP1, AFF1, AGAP1, AGPAT2, AGR2, AGR3, AKR1B10, AKR1B15, AKR1C1, AKR1C2, AKR1C3, AKR1C4, ALCAM,
ALDH2, ALDOC, ALOX5, ALPG, ALPI, ALPK2, ALPL, ALPP, AMN, ANG, ANK3, ANKZF1, ANXA10, ANXA13, ANXA3, ANXA4, ANXA8, ANXA8L1, APH1B, APOH, APP, AQP1, AQP7, AQP7B, AQP7P3,
ARF4, ARHGAP21, ARHGEF16, ARL6IP6, ARMCX6, ARPIN, ARRDC3, ASAH1, ASB4, ASPN, ATAT1, ATOSA, ATP1B1, ATP6AP2, ATP9A, AVPI1, AZGP1, B3GNT3, B3GNT7, B4GALT4, BAAT, BACH1, BAIAP2L2, BBLN, BCAS1,
BCKDHA, BDH2, BDNF, BIK, BMAL1, BMP2, BMP6, BNIP3, BNIP3L, BRINP3, BROX, BSG, BTAF1, BTD, C1GALT1, C1GALT1C1, C1QTNF3, C1QTNF5, C1QTNF6, C1R, C4A, C4B, C4BPA, C4B_2, CA9,
CALB1, CALCOCO1, CAMSAP3, CAPN12, CAPN5, CAPN8, CARMIL1, CASP4, CASP5, CAST, CATSPERB, CAVIN3, CBX2, CBY1, CCDC183, CCDC68, CCNG2, CCPG1, CD164, CD46, CD55, CD9, CDA, CDC42EP1, CDH1,
CDH17, CDH2, CDKN1B, CEACAM1, CEACAM5, CEACAM6, CEACAM7, CEP170B, CFB, CFD, CFH, CFI, CFTR, CGN, CHPF, CHST15, CKMT1A, CKMT1B, CLDN12, CLDN2, CLDN7, CLDND1, CLIC3, CMC4, CNNM2,
CNTN1, COBL, COL11A1, COL12A1, COL17A1, COL18A1, COL3A1, COL4A3, COL4A5, COL4A6, COX7A2, COX7A2P2, CP, CPOX, CPTP, CPVL, CRADD, CRB3, CRELD1, CRYBG3, CST3, CTAGE1, CTAGE15, CTAGE4, CTAGE6,
CTAGE8, CTAGE9, CTBS, CTHRC1, CTSS, CXCL1, CXCL2, CXCL3, CXCL5, CXCL6, CYB561D2, CYBRD1, CYP2S1, DACT2, DAP, DDR1, DDRGK1, DDX3Y, DENND11, DGAT1, DGKA, DHRS3, DHRSX, DLG3, DNAJB9,
DNAJC12, DNAJC17, DNER, DOK4, DPAGT1, DPP7, DPYSL2, DRAM2, DSC2, ECM1, EEF2K, EFNB1, EGLN3, EHF, EIF1AX, EIF1AY, EIF4E3, ELF3, ELK4, ENO2, ENTPD2, EPB41L1, EPCAM, EPHX1, EPS8,
EPS8L3, ERLN, ERO1A, ERP44, ESRP1, ESYT2, ETHE1, ETNK1, F3, F5, FA2H, FAM13A, FAM229A, FAM234A, FAM3C, FAM8A1, FBXO4, FDFT1, FGFBP1, FGFRL1, FGL1, FHIP2A, FKBP7, FLRT3, FMOD,
FN1, FNBP1, FNBP1L, FOLR1, FOS, FOXQ1, FSIP1, FSTL4, FXYD3, FZD6, FZD8, G0S2, GABRE, GAL3ST1, GALNT1, GALNT12, GALNT7, GBA2, GBP1, GBP2, GBP3, GCNT3, GEMIN8, GHDC, GJB1,
GJB2, GJB3, GLB1, GLCE, GLT8D1, GMDS, GOLPH3L, GPCPD1, GPX2, GRK5, GRN, GRTP1, GSTA1, GSTA2, GSTA3, GSTA5, GSTK1, GSTP1, HABP2, HERPUD1, HGD, HGSNAT, HHLA1, HLA-DMB, HLA-DRA,
HORMAD1, HPGD, HR, HSD11B2, HYI, IFNE, IFNGR1, IGFBP3, IGFBP7, IGFL2, IGFL3, IGFL4, IL18, INHA, INPP1, INPP4B, INSIG1, IQGAP2, IRF2BP2, ISG20, ITGA6, ITGAV, ITGB4, ITM2B, KCNJ16,
KCNK1, KDELR2, KDELR3, KIAA0408, KIF12, KLF4, KLF5, KRT13, KRT15, KRT16, KRT17, KRT19, KRT6A, KRT6B, KRT6C, KYAT3, L1CAM, LAMB3, LAMP2, LBR, LCN12, LCN2, LENG9, LFNG, LGALS2,
LGALS3, LGALS3BP, LGALS9, LGALS9B, LGALS9C, LHPP, LIMA1, LIPA, LMBRD1, LOXL1, LRP4, LTN1, LUM, LYPD1, LYPD3, LYSMD3, MAGED2, MAL2, MANSC1, MAP7, MAPK4, MATCAP2, MBOAT1, MBOAT7, MC1R,
MCEE, MCU, MDK, MEGF6, MFAP5, MFRP, MFSD6, MGST3, MIA2, MMP2, MMP7, MMUT, MOAP1, MPC1, MRPS18A, MSLN, MSX2, MTARC2, MTMR11, MUC13, MUC3A, MUC3B, MUC5AC, MUC5B, MYO1A,
MYO5B, MYORG, MYRF, MZF1, NAPRT, NCOA4, NCSTN, NDRG1, NEBL, NGEF, NHERF4, NID2, NIPSNAP3A, NIPSNAP3B, NMRK1, NOL4L, NPDC1, NPNT, NR1H4, NRBP2, NT5E, NTRK3, NUCB1, OAT, OCLN,
OLFML2B, OPN3, ORAI3, OSBPL10, OSBPL3, OSBPL7, OVOL2, P4HA1, P4HTM, PAPSS2, PARP16, PBLD, PCED1B, PCGF5, PCMTD1, PCSK9, PDE3A, PDE8B, PDLIM1, PDZK1IP1, PEDS1, PEDS1-UBE2V1, PER2, PERP, PGAP4,
PGK1, PGM3, PHLDA1, PIERCE2, PIGY, PIP, PITPNM2, PJA2, PKD2, PKP2, PLA2G2A, PLA2G4A, PLGRKT, PLLP, PLOD2, PLS1, PLSCR4, PLXNA3, POC1B, PODXL, POF1B, PON1, PON3, POSTN, POU2AF3,
PPBP, PPDPF, PPFIBP2, PPP1R11, PPP1R14D, PPP1R3C, PPP2R2A, PRDX4, PRICKLE2, PRKACB, PRKCSH, PROS1, PRR15, PRR15L, PRR5L, PRSS1, PRSS16, PRSS2, PRSS23, PRSS3, PRSS3P2, PRXL2B, PSG1, PSG3, PSG4,
PSG6, PSG7, PSG8, PSG9, PTGFRN, PTPRH, PTPRU, PTTG1IP, PYCARD, RAB11A, RAB17, RAB20, RAB40C, RALGAPA2, RARB, RARRES1, RASA2, RASSF7, RGCC, RHOU, RHPN2, RHPN2P1, RNASE4, RNF139, RNF19A,
RNF217, RNF43, RORC, RPL21, RPS4X, RSRP1, RUSF1, S100A14, SACK1E, SARAF, SCAMP1, SCD, SCEL, SDCBP2, SEL1L3, SELENOP, SEMA4B, SEMA4G, SERINC2, SERPINA6, SERPINB5, SERPING1, SFRP2, SFRP4, SFT2D2,
SGCE, SH3BGRL2, SH3D19, SLC12A7, SLC16A13, SLC16A3, SLC23A1, SLC25A29, SLC30A1, SLC35A1, SLC35B3, SLC35C1, SLC35F3, SLC37A1, SLC39A10, SLC39A5, SLC40A1, SLC41A2, SLC44A1, SLC44A3, SLC6A8, SLCO1B1, SLCO1B3, SLCO1B7, SLCO2B1,
SLCO4A1, SLX1A, SLX1B, SMAD6, SMIM22, SMOC1, SMPD1, SORBS3, SOX17, SOX9, SPCS2, SPDEF, SPINT1, SPNS2, SPP1, SQLE, SRI, SRP9, SSH3, SSR4, ST3GAL4, ST6GAL1, ST6GAL2, ST6GALNAC1, ST7,
STARD10, STEAP1, STEAP1B, STEAP2, STK24, STT3B, STX5, SYT13, SYVN1, TAFA5, TAPBPL, TBC1D2, TBC1D4, TBX18, TBXAS1, TC2N, TCN2, TCTN3, TF, TFF3, TGFA, TGFBR2, THAP1, THBD, THBS2,
THEM6, TIMP1, TINAGL1, TJP3, TM4SF1, TM4SF20, TM4SF4, TM9SF2, TM9SF3, TMBIM4, TMED10, TMED7, TMED7-TICAM2, TMEM106B, TMEM123, TMEM129, TMEM139, TMEM141, TMEM165, TMEM248, TMEM39A, TMEM45B, TMEM47, TMEM50B, TMEM69,
TMEM80, TMEM92, TMPRSS4, TMTC4, TNC, TNFRSF11A, TOR1AIP1, TOX3, TP53I11, TPBG, TPCN1, TPD52L1, TRAF5, TRAM1, TRIM29, TRIM31, TRMO, TSC22D1, TSPAN1, TSPAN13, TSPAN3, TSPAN8, TSPO, TTYH3, UBE2H,
UFM1, UGT1A10, UGT1A6, UGT1A7, UGT1A8, UGT1A9, USH1C, VASH2, VCAN, VEGFA, VIL1, VILL, VMP1, VSTM2L, WDR72, YIF1A, YIPF2, YIPF3, ZDHHC9, ZFP62, ZG16B, ZNF185, ZNF251, ZNF410, ZNF446,
ZNF516, ZNF880

Set: PMC9117268-41467 2022 30322 MOESM11 ESM.xls-down tumor-Symbol
Study: PMC9117268
